GO2001028 positive regulation of endothelial cell chemotaxis
Mus musculus, miEAA, miRWalk GO mature

microRNAs (6):
- mmu-miR-150-5p
- mmu-miR-16-5p
- mmu-miR-20b-5p
- mmu-miR-340-5p
- mmu-miR-34b-5p
- mmu-miR-93-5p
